Hydroxychlor CTD 00003776
Homo sapiens, Enrichr library DSigDB

Set type: genes related to a drug: targets, kinase assay hits, perturbation signatures and literature links
Resource: http://tanlab.ucdenver.edu/DSigDB/DSigDBv1.0/

Genes (19):
- AR (androgen receptor)
- CCN5 (cellular communication network factor 5)
- CXCL12 (C-X-C motif chemokine ligand 12)
- CXCR4 (C-X-C motif chemokine receptor 4)
- CYP17A1 (cytochrome P450 family 17 subfamily A member 1)
- CYP19A1 (cytochrome P450 family 19 subfamily A member 1)
- ESR1 (estrogen receptor 1)
- ESR2 (estrogen receptor 2)
- GREB1 (growth regulating estrogen receptor binding 1)
- HSD11B1 (hydroxysteroid 11-beta dehydrogenase 1)
- HSD11B2 (hydroxysteroid 11-beta dehydrogenase 2)
- HSD17B3 (hydroxysteroid 17-beta dehydrogenase 3)
- HSPB1 (heat shock protein family B (small) member 1)
- NFE2L2 (NFE2 like bZIP transcription factor 2)
- NR3C1 (nuclear receptor subfamily 3 group C member 1)
- PGR (progesterone receptor)
- PPARG (peroxisome proliferator activated receptor gamma)
- PRSS23 (serine protease 23)
- TFF1 (trefoil factor 1)
